Organism: Mus musculus (genes given as human orthologs)
Source: Harmonizome dataset Allen Brain Atlas Adult Mouse Brain Tissue Gene Expression Profiles
Set type: tissue
Association: gene-tissue associations by differential expression of gene across tissues
Measurement: gene expression by in situ hybridization

High expression (1137):
UBE2D3, TRIAP1, ITGA9, DDX56, TMPRSS12, CALR, RABGEF1, CEP295, GANC, MAP3K9, PFN3, NOL9, DMP1, PSMG1, WARS2, RAMAC, RNASEH2C, CCDC9B, ESRP2, TSKS, CRYGS, KLHL40, TMEM207, TFEB, SLC25A30,
TMEM126B, IKBKG, SEM1, KLHL6, L3MBTL4, ATP5MF, CHODL, RECQL, HTRA4, STIP1, MAP1B, HELQ, UFD1, KIF6, CST8, PYGB, CYREN, TYW1, CCDC85B, MAEA, NABP1, COASY, FBXL18, GLRX, EXTL2,
EMID1, PGAP4, TINF2, CAPZB, MLEC, THRSP, CFL2, STAR, FBXL15, MOCS3, PHOSPHO1, COQ10A, BRIX1, MRPL37, CXCR3, NCF1, DCAF5, ELP5, ANGEL1, SHE, WNK4, GAL3ST1, TMEM185A, EPC2, KCTD15,
MTA2, SNRNP25, TAL2, HDDC2, SLC60A2, PMS2, CIDEC, TSEN15, CEP250, KCNRG, FERMT3, ANKRD35, RGP1, CDX4, ENTPD3, PAQR9, ATP6V1G1, SMC1A, PRADC1, MTAP, KNOP1, FAM120B, SIMC1, ZNF329, KLHL27,
ABCA9, CLMB, UTS2B, GLYAT, TUFT1, NME1, SHISA4, ZGRF1, CISD3, OSTF1, B4GALNT3, RBAK, EXOC4, EIF1AD, IL40, MSANTD1, STK10, RPGRIP1L, PARD3B, HPS6, MAK16, EVPL, CD151, SNRPD1, ADAMTS14,
ABCA5, ARHGEF11, RAD1, NIF3L1, BLZF1, DFFA, PPIG, NDUFC2, AP1M1, CCDC70, DMRT3, TRAF3IP3, TIMM8A, TXNL4A, CCDC198, MKNK2, NHERF2, NXT1, PTCD3, KCNJ14, MTHFD1, SCN4A, FSAF1, SLC45A4, ATR,
ATP6V1H, RWDD1, RAPGEF1, CAPN2, ANKRD9, CELSR2, NEFL, MRPL47, SCRN2, ORC1, TRPM2, PKN3, GBF1, KLK14, CAPN1, MRPL21, OARD1, GOLPH3, DPP9, ABCA1, WWP1, PROSER1, C2orf69, EIF2AK1, TBC1D5,
HGSNAT, FHIP2A, PSMB2, PAQR4, BRAT1, MEP1B, STAM, CYP27B1, LGMN, SCAPER, EIF2S3, ARHGAP9, CAVIN3, ANO4, POLR3D, APOBR, ARL16, EDF1, STK32A, HAPSTR1, RRN3, PSMD6, PHTF1, SUPT4H1, HAUS3,
DIAPH1, GRAP, MUTYH, C6orf47, FAM8A1, SLC41A2, TREX2, HSPB1, DPYSL3, MRPL54, ABHD17A, CHCHD7, POLG2, MISO1, UTS2, USP5, GTPBP3, ZNF146, SAP30L, C1orf116, NINJ1, TRAPPC12, CIT, NBAS, ABCC10,
WNK1, KLHDC9, DNAJA1, GEM, SF3B4, SNN, SCAMP2, WDR91, MED21, TMEM213, CMPK2, NHS, FAM135B, ZC3HC1, BCAS1, TMEM33, CCR7, ENTPD7, NSRP1, BLTP3A, ZNF449, BCL2, DDX47, MSC, JAGN1,
TMEM121, CBY2, NCBP3, SLC7A14, MYO18A, CAB39, MEA1, CAPNS1, SAT1, XKR6, CCDC154, C1orf159, CACYBP, COQ6, HSPB2, TGM1, ITPR2, DHDDS, BEND6, SARM1, AGTPBP1, PPL, HIF1AN, TARS2, ARL14EP,
PCYT1A, FCHSD2, POLR1F, PACRG, PFDN1, MRPL44, POLL, LCORL, PUM3, MRPS18A, ABCF2, GSR, TMEM165, RASSF10, SRP19, MIPOL1, ARFGEF1, IGSF10, C1orf216, ATP8A2, TCF15, BET1L, SEC14L4, ANO6, SCRN3,
JAK1, CFAP184, INO80D, SERPINE1, RHOBTB1, SMYD4, CSNK1D, VSX1, PFKM, RHBDD3, SLC9A7, LOC728637, CPVL, LMOD2, SSTR3, NOP14, NDUFA5, FLJ22184, DHRS1, PTGDR2, FAM221B, C11orf52, THNSL1, USP20, STX18,
TLCD3B, PAQR7, ORAI1, TSSK1B, RNF113A, TTC36, ABCA6, S100A10, FBLN7, PAPPA, AHNAK2, TNFSF13B, DUSP22, PLAU, CSRP3, LYSMD2, SMIM7, SKIC2, SPDYA, ZMYM1, MPC2, PFDN2, TPD52L3, HMCN1, STX8,
PAPOLB, NCAPH2, UFM1, CMC1, RSPH14, EBAG9, SPA17, NCOA7, THOP1, METTL13, HSPB8, TIMM10B, TMIE, SNIP1, SEC13, GTF2A1L, GEMIN7, CDKN3, MRPL3, DQX1, CKB, WDR59, UBE4A, RFT1, PNPT1,
IGHMBP2, MFSD8, PITRM1, ARMCX1, RUVBL1, KHK, MRPS2, FUNDC1, LAYN, RAP1GDS1, TMEM150B, PRIMPOL, SYDE1, BUD23, FAM13C, CAST, CTHRC1, HSD17B7, PRAF2, BCO1, NDUFV1, ELAVL1, NAPG, MMP1, CPEB1,
BCL2L13, ADAM19, FLT4, EPB41L3, PSMD7, PSMD12, CTSE, MSH2, CLIC3, TMEM63C, C5orf47, RADX, NDUFA3, TAB3, UBE2C, ZNF652, ABCB9, GPC1, GEMIN8, HSDL1, ZFYVE9, PIP4P1, CYP4F2, FDXR, SLITRK4,
TRAPPC4, UQCRHL, UBLCP1, NDUFA9, H1-6, SURF2, PARG, PPP1R14B, ST6GALNAC1, MRPL46, CPA2, VAMP3, HAPLN4, KLRG1, ZNF420, TUBB1, TTK, LNX1, EHD3, SLC38A9, CCT3, PANX1, ATP6V1B1, LYPLA2, CWC27,
XK, PGS1, GORAB, BOD1, SERF2, UBALD1, POLRMT, TEX30, TANGO2, S100B, WDR7, PDE11A, KLHL9, SALL2, COPE, MRPL17, PRPF8, USP14, IMPA1, GXYLT1, AARS1, ZNHIT6, DLAT, TMEM205, CCDC191,
CYBC1, DEF6, NAPSA, HOXC10, ANO10, KLF8, CSK, MTM1, ITGBL1, ADAM23, OSCP1, C8A, UROS, RMC1, SPPL2C, RAB3IP, GP1BA, TMEM86B, TAF1A, NKIRAS1, WTAP, NOL12, CD55, CPM, ARMC3,
DYNLT3, SYMPK, AREG, SHISAL2B, PEMT, CD164L2, GIMAP1-GIMAP5, PARP2, HARS1, APEX1, ULK1, IZUMO3, CASP14, GPR34, UBE2L6, ZNF638, IPO11, CFAP69, CHPF, ANXA4, NSD1, SENP5, PSD4, GUCY2D, UPP2,
TMX3, CDHR5, RIPK1, HMGXB4, PARVA, CAMK1D, QRSL1, CCR9, EPRS1, RBM41, NIPBL, COPS3, FGF18, KLF12, UVRAG, CGA, PHAX, TEX35, FBXW10, HFE, ANGPTL4, MTREX, HIBCH, UNKL, PSMD14,
MTA3, ASXL2, PAFAH1B3, ADRA1A, SPEM1, SMC6, GPR107, PPA2, SLC25A33, PWWP2B, INSR, BCL2L15, NARF, CPNE3, SMARCAL1, TRPV2, MTMR7, THG1L, CAD, SPRTN, LYZL4, SPIRE2, DCP2, TMEM43, LRRC61,
RSL1D1, SFTPC, PLBD2, LSG1, PAQR3, VCPIP1, CTIF, SMIM19, EDEM3, B3GALT5, OSBP, PSMD5, AKAP6, TSC22D2, RTL1, SCAMP1, TTI2, MYH10, ATP5PO, R3HCC1L, APMAP, DOK3, MDFIC, ODAD3, ZNF454,
NECTIN4, AGK, FBXO40, SNX2, SKP1, TXN, RNASEH2B, DIPK1B, CDR2L, KLK8, REL, NUFIP2, CCDC110, LOC102723545, TIMM10, CSAD, MYADML2, POMT1, OTUD6B, SNX3, BICD1, H2AZ1, PROM2, BABAM2, TBX20,
HARBI1, CLCN6, TBX15, PTPMT1, PARM1, TRAPPC3, C2CD2, RND3, METTL24, CCR5, REXO2, MED20, LRRTM4, PPP2R2A, UBAC1, ZFAND1, SCG3, FBXO24, AHDC1, CDA, COPS9, PRSS46P, EMC9, COX4I1, ORC3,
GTSE1, CPLX3, PSMB7, P2RX6, MTMR4, PPP2R5E, DDX10, ACOX2, ERI2, TBC1D15, STAC2, RAB39B, CCR3, GADD45GIP1, PABPC1L, ABHD6, FYB2, TTLL1, WDFY2, FNDC10, MTF2, TULP1, TTC23, ZHX3, KRT25,
PCYT2, TFIP11, CGRRF1, ATMIN, PUS7L, SERPINA3, NOG, COIL, SRXN1, TREML2, ENPEP, C3orf62, ZNF32, NFS1, HYPK, FAM171A2, CCDC158, TAPT1, TM2D1, TRADD, MYDGF, TPP2, GUK1, IKZF3, MTOR,
FNDC11, TTBK2, UBE3D, SDF2, PLSCR5, TBCB, GPR68, UROD, SLC27A3, ACBD7, SCN1A, ASB13, LGI3, ECI1, NDUFB5, ZDHHC3, AIRIM, ATP23, ZSCAN30, CLUH, SAPCD2, RBM8A, MRM1, ARHGAP35, M6PR,
CFAP276, NDUFS8, NFKBIZ, S1PR2, RPF1, PRDX5, B3GNT1, RORC, POR, PRPF19, ERCC3, SYT3, MRPL45, PDGFD, PIN1, THEM6, SLC38A12, POLR3A, AGTR2, IL12RB2, SLC44A2, CEP290, CDV3, TOP1MT, HPD,
PTHLH, RASGRP4, CHD9, PRXL2B, MOB2, SIN3B, PCNX3, CKAP5, BCL2L12, ITM2A, TIGAR, RBPJL, MRPL16, SLC7A2, STK39, COPS8, ANXA9, YTHDF1, CSE1L, CCDC186, TNNI1, EML4, VPS36, PIK3C3, EEF1AKMT1,
ANAPC1, DAZAP2, MRPS18B, VMP1, CLEC6A, TTC9, NIT1, SLC7A1, CHRM2, C3orf38, ATG2A, CHLSN, CRYGN, SMCR8, FADS6, MANBA, CDK1, MROH9, C9orf50, CAT, AP1G2, TMEM184C, SLC5A7, APOBEC2, ABCF1,
TEN1, NXPE3, PI4K2A, TTC33, DENR, TRIM42, TDRP, FAF1, LRPPRC, SAXO6, SLITRK5, GSC, ANKRD16, BMS1, POLM, AP1AR, SLC25A46, LYNX1, CCT7, RAB10, ZNF770, AGPS, TRNT1, DDI2, CGNL1,
ILRUN, RPS6KB1, ADIPOR1, ZNF646, HECTD1, ASXL1, FOXA2, MXD3, LCOR, DYNLRB1, PCYT1B, SLC25A25, ACLY, ARHGAP1, DNAI7, FAM228A, POLH, GGT7, SYNDIG1, TFRC, MANEA, CD72, VGLL4, OSGEPL1, DEGS1,
GDI2, UPK3BL1, CCT8L2, RUVBL2, RRS1, TM9SF2, RPUSD1, NAA25, RPL7A, CLDND1, CEP152, MYOM2, PAQR8, ECI2, RNMT, CFAP107, PRCC, ARL4C, COMMD9, AP2M1, FITM2, PSENEN, KCTD6, ZFAND2A, LSM3,
ZNF691, RNF8, MAPK9, EAF1, DMXL2, SPP1, GYS1, AGMAT, AFAP1, GPSM1, GOLT1A, NSUN2, LRRC8C, TSC22D3, LTB, P2RY2, SELE, ABCC5, RAD23A, VASH2, PRSS12, VEGFC, SPR, COX14, FAM234A,
F2RL3, CRIPT, SYNC, KCTD10, RCBTB1, BECN1, ELAPOR2, FUNDC2, PIGO, PRMT9, ARHGEF18, UHMK1, MMS22L, TSPAN32, PSMB3, PEX10, LRRC26, TMEM14A, RGR, HEXIM2, LDAH, NAT10, TTN, CCSER2, NCK1,
CLMP, GIGYF2, CD40LG, SLC22A12, TNK2, LONP1, TM4SF1, TSEN2, ACKR1, KNSTRN, KCNJ12, PDCD6IP, ITPR3, MRPS10, RALA, EIF1AX, PEX5L, MGAT3, ZNF274, PGGHG, CARD19, DCUN1D5, VWC2L, OPA1, UBASH3B,
DYNC1I1, ECSIT, DNAJC15, IPO4, ADRA2C, COX5A, SLC2A8, ACKR4, NAP1L4, COTL1, FAM167B, SMIM20, CYB5R1, UNC50, BBS7, TMEM216, HMBOX1, CDK8, EDIL3, GLRX3, ATP6V0E2, DHX38, DIS3L, SECISBP2, HDLBP,
MEGF11, ABHD12, DUS2, DENND1C, AP4B1, TEX26, SLC18A3, NDUFB2, TRMT5, ZNF8, TRAPPC1, BLOC1S6, ISCU, GGCT, PLA2G7, MFAP3L, METAP1, SUPT3H, EIF1B, MARCHF5, JMJD6, FSHB, PAPOLG, SMIM1, SCX,
SAMM50, TK1, EIF5A2, TSPAN12, RB1CC1, KRT222, PGP, PSTPIP2, MCAM, SETDB2, EXOC3L4, ZNF511, MRAP2, ESYT1, DEXI, PREB, ATP7B, SS18, HIRIP3, SNRNP48, METTL1, SEC24C, C8orf58, CROT, ABCA3,
IRAG1, COX6B1, HAGH, MYH3, CNDP2, SHCBP1, ADTRP, ARID1A, SLC26A9, FCHSD1, HCCS, ALDH1A2, ITPKC, PLEKHB2, MTFR1L, SLC7A10, MPI, EMC10, SLC2A9, RPS18, ADAMTSL3, ST3GAL6, TRMT10A, CALHM4, MED4,
KCTD8, GTF2B, ACYP2, NFIC, MAP7D2, FDXACB1, F9, AP2S1, SCPEP1, CLIC5, TSLIG1, HSPB6, SRM, TAF4B, MTIF3, SLC35F2, SMIM8, MCU, TENT4B, CNNM2, NDUFB6, RPP30, PSTK, GZMK, TREH,
ZNF654, NUDT4, MYO6, WRAP73, BPIFC, ZMAT5, IL33R, SLC25A40, HEATR3, PDHB, FAM110B, DARS1, PPP1R3G, INTS9, ANXA7, LCA5L, MYBL1, NELFB, NSG1, KCNJ10, ACTRT2, PMP22, CCDC124, LAMTOR1, UBE2G1,
FBXO31, PLS1, SSTR5, POLR1B, PTPN20, PKLR, MAPKAPK5, INTS2, LRRC75B, WAC, CLPTM1, PAQR5, LMBRD1, WRN, IPMK, MAGEA11, MGME1, HPS3, SPRR3, MMP20, NACC2, MVB12A, SLIRP, GPR39, GSS,
PTOV1, C18orf54, ACP1, ASF1A, NKAPL, ZNF366, MSN, DTX3L, GULP1, TNFRSF21, SLC6A4, ELMOD2

Low expression (465):
ID2, LHFPL1, PPIC, COL9A3, HOOK1, MAPK4, PPEF1, DAPL1, MYCBP, UNC5D, RBM39, FZD4, D2HGDH, ARSK, FJX1, KCND3, FAM219B, SESTD1, PPCDC, ADAM17, AUTS2, RAMP2, HSPA12B, BEX4, CIMIP2B,
ACKR2, UNK, PRPH2, CPNE2, MESP2, NCF2, GATA3, PCDHAC1, CSHL1, ADGRF5, TMEM53, GTF3C4, TREM1, SOX4, SPNS3, CPNE5, MYL12B, KAT8, DXO, TMEM236, GADD45G, SUSD1, THBD, ZC3H12B, CARD6,
LINGO2, PDGFRA, TMEM47, SGSM2, PCDHGA10, NOS3, NEURL4, SLC1A3, PNRC2, RPS10, TAF6, TPM3, ZNF428, STARD7, TXLNB, SUSD5, PCCA, DNAI3, C11orf96, AGAP2, METAP1D, SSH2, THAP2, HRH3, TMEM176B,
MTPN, GRIK5, AMER3, TOM1, GLCE, CPSF6, EID2B, GPR161, HEG1, SYNPO, TBC1D21, DCAF12L2, DNAAF6, ID3, TNFSF18, MYRIP, PLEKHM1, PPP1R16A, STAG3, EP300, PCDHGB2, OSBPL3, TENT2, ZNF354A, SEMA6C,
COL25A1, IL20RA, TXN2, STRA6, PCDHGA12, COL8A2, RIMS3, EXOC3L2, ARL4A, PFN4, SH3RF1, COL9A2, SLC35F1, EBI3, SLC25A23, ARHGAP33, BCL9, RPS12, RSPH3, ATF5, NADK, CELF4, PLIN2, CXADR, ZEB2,
FANCD2OS, RNF212, ABL1, HEXB, FBXL16, CBLL1, FOS, NHERF4, PLCB3, F11R, GSTM1, SETD7, RPL30, IP6K2, SLC25A41, CACNB3, OR5J2, SLC13A4, SHISA9, GABRG3, SLC6A20, CYP17A1, MORN1, GEMIN4, SPINT2,
PHC1, EIF5A, USP12, CCL11, CDH11, FAM217B, CCSER1, PPP1R10, KDM6A, CDC42EP4, TRPC4, ACVR2A, ZNF616, UPF1, C1QTNF4, ALDH3B1, BORCS6, OLFML1, ADH5, FOXL1, TMEM72, MTARC2, IL10RB, MARCKSL1, C12orf56,
XYLT2, SP4, TMEM64, LAMC1, WASF1, SBF2, KCNG3, RELL1, C10orf71, CFAP74, ZCWPW1, NFKBIL1, CHRM1, MED13, SLC16A7, ZNF717, STUM, GTF2I, MIDN, ARHGAP31, CD37, ZIC2, CSRNP3, NFIX, PCOLCE,
FADS2, SLURP1, MMS19, LAS1L, NT5DC3, TOE1, DTX3, CXorf66, ALG9, SLC25A44, SLC26A3, GNAI2, PHF3, SH3KBP1, MCUR1, BSX, SLC6A3, BPIFB2, SOX8, ZNF267, SLC35F4, ANKS3, KIF24, SLC39A6, CWC22,
CHML, SMAGP, CSNK2A2, ASTN1, MBD4, CLMN, COL1A2, PCDHGA1, CDKN1B, IL21R, MYO1B, RHBDF1, CDKN1A, SLC2A13, HS3ST1, PCDHGA4, GAS7, TMEM38A, FLRT1, SAP130, LRRC8D, ADCY5, ITGAM, IDO1, PRKCG,
LGR6, GRB7, PABPN1, CALB1, CCDC15, LTBR, CCL5, ANO2, SNAP29, LIN9, TMEM119, GPR19, LOC152586, RPS6KA2, KRABD3, UNCX, BCL11A, NFATC2IP, SLC30A1, PSMB10, DYRK1B, NUP153, HOXA9, TCP11L2, PHGDH,
ANKRD28, MCM6, MIB2, HDGFL3, TTC14, B3GNT2, WNT9A, GPR17, KIT, NPAS2, PITX3, OR4M1, TTLL10, DNAJC17, PDIA2, MYH13, KLF6, OTOG, CLCC1, CNTN5, ASAH1, SRP68, PLSCR4, RXRG, TGFB2,
GPR142, C1orf21, TMEM179B, SLC16A2, PRKAA2, MINAR2, BPIFA1, MYCBPAP, CDH9, MEIOB, SYT16, GPC3, TRIM6-TRIM34, FCGR2A, FOXP4, HIPK2, CRISP2, NDUFA7, CUL7, FKRP, PUM2, ADAM11, RELN, KL, RRM1,
TSPAN15, DCAF7, TP73, RRAS2, JUNB, EFCC1, XBP1, NHLH2, GATA2, SPEM2, AKAP3, DNAH2, HIPK1, SLC27A1, SUPT5H, PCDHGA9, HIC1, PCDHGA11, GSX1, PRG2, CHRNE, MEIOC, HOXB1, IGSF8, NPRL3,
CCDC180, MINDY4, CNTNAP3, ZNF397, GRIA1, SLC1A2, ELP1, FHIP1B, ADORA2B, RBFOX1, AP2A2, PABPC5, OSGEP, BTBD16, WBP1, FADS1, PTBP1, SENP2, SLX9, SOX12, INHBA, NLRC4, BAG4, ZNF667, LRRK2,
BTG4, RMDN1, ANKS4B, MYOD1, ERAP1, SYCP2, CDIN1, RIPOR2, MDM4, PDE9A, TSPAN14, RNF215, RFX2, GOT1L1, KLRB1, WNT6, TOR3A, TOM1L1, METTL2A, ADGRA2, DUSP2, PDE4B, PPP6R2, ADAM10, TICAM1,
NCALD, APOA5, OPN4, RPSA, CEMIP, KCTD12, CCDC63, SMOC2, NUPR1, PAMR1, SNCA, MEF2D, CRTC3, KLHL3, RIN3, RGSL1, GTSF1L, FOSB, CCNY, GPX8, BRINP2, ACTR2, CNRIP1, PCNX4, COMMD3-BMI1,
CHRM4, SCN3B, RNF186, CDC6, IFNE, REC114, LAMB1, MIER2, PEA15, MANSC1, BYSL, BPIFA3, PIM1, ARGLU1, IFRD2, FBXL19, OPN3, DNAL4, CACNA1D, PTH2R, PSMD4, SLC35D1, NACC1, TFAP2D, SLC6A7,
SMTNL2, CD180, RAB11FIP3, SLC6A6, FOXD1, PTPN1, GBP5, PSAPL1, LRFN5, OR1L6, PHF13, OSR1, IYD, SLC11A1, CD300E

Gene list: anterior digastric muscle trigeminal motor cell group
